Organism: Drosophila melanogaster
Source: Gene Ontology annotations
Aspect: biological process
Evidence codes: IMP mutant phenotype

Genes annotated directly (2):
- Pink1 (PTEN-induced putative kinase 1): involved in, IMP PMID:19692353
- park (parkin): involved in, IMP PMID:19692353

GO term: positive regulation of compound eye pigmentation
Any process that activates or increases the frequency, rate or extent of establishment of a pattern of pigment in the compound eye.
Identifier: GO:0048078
Parent terms: is a positive regulation of eye pigmentation; is a regulation of compound eye pigmentation
Regulates: positively regulates compound eye pigmentation
